# basal part of cell

Organism: Homo sapiens
Source: Harmonizome dataset COMPARTMENTS Text-mining Protein Localization Evidence Scores
Set type: cellular component
Association: protein-cellular component associations from automated text-mining of biomedical literature
Measurement: association by text-mining

The region of a cell situated near the base. For example, in a polarized epithelial cell, the basal surface rests on the basal lamina that separates the epithelium from other tissue. (Gene Ontology, GO_0045178)

Genes (97):
- NUMB (NUMB endocytic adaptor protein)
- GNL1 (G protein nucleolar 1)
- DNAH8 (dynein axonemal heavy chain 8)
- GNL2 (G protein nucleolar 2)
- CCDC34 (coiled-coil domain containing 34)
- ALPG (alkaline phosphatase, germ cell)
- ALPL (alkaline phosphatase, biomineralization associated)
- ALPP (alkaline phosphatase, placental)
- MST1R (macrophage stimulating 1 receptor)
- AQP7 (aquaporin 7)
- STAU1 (staufen double-stranded RNA binding protein 1)
- VCL (vinculin)
- SLC27A5 (solute carrier family 27 member 5)
- PTH (parathyroid hormone)
- FN1 (fibronectin 1)
- COL7A1 (collagen type VII alpha 1 chain)
- ATP2B1 (ATPase plasma membrane Ca2+ transporting 1)
- SLC2A1 (solute carrier family 2 member 1)
- INS (insulin)
- APC (APC regulator of Wnt signaling pathway)
- SLC38A1 (solute carrier family 38 member 1)
- PTHLH (parathyroid hormone like hormone)
- FLOT2 (flotillin 2)
- P2RX4 (purinergic receptor P2X 4)
- DST (dystonin)
- CDCP1 (CUB domain containing protein 1)
- FTL (ferritin light chain)
- FTH1 (ferritin heavy chain 1)
- ENPEP (glutamyl aminopeptidase)
- KCNA5 (potassium voltage-gated channel subfamily A member 5)
- ANK2 (ankyrin 2)
- P2RX2 (purinergic receptor P2X 2)
- TBC1D4 (TBC1 domain family member 4)
- CLDN6 (claudin 6)
- ITGA3 (integrin subunit alpha 3)
- DAG1 (dystroglycan 1)
- KCNG1 (potassium voltage-gated channel modifier subfamily G member 1)
- RAB7A (RAB7A, member RAS oncogene family)
- SLC25A18 (solute carrier family 25 member 18)
- RARA (retinoic acid receptor alpha)
- MAPRE1 (microtubule associated protein RP/EB family member 1)
- USP1 (ubiquitin specific peptidase 1)
- ATP2B3 (ATPase plasma membrane Ca2+ transporting 3)
- AQP5 (aquaporin 5)
- CD44 (CD44 molecule (IN blood group))
- CDKN2A (cyclin dependent kinase inhibitor 2A)
- ATP11A (ATPase phospholipid transporting 11A)
- P2RY6 (pyrimidinergic receptor P2Y6)
- COL14A1 (collagen type XIV alpha 1 chain)
- SETD7 (SET domain containing 7, histone lysine methyltransferase)
- ATP2B4 (ATPase plasma membrane Ca2+ transporting 4)
- FERMT2 (FERM domain containing kindlin 2)
- CALCA (calcitonin related polypeptide alpha)
- BCAM (basal cell adhesion molecule (Lutheran blood group))
- GRIK4 (glutamate ionotropic receptor kainate type subunit 4)
- SLC2A2 (solute carrier family 2 member 2)
- SPTBN4 (spectrin beta, non-erythrocytic 4)
- SLC38A2 (solute carrier family 38 member 2)
- GGT1 (gamma-glutamyltransferase 1)
- ITGA6 (integrin subunit alpha 6)
- P2RX1 (purinergic receptor P2X 1)
- CAV1 (caveolin 1)
- GUCY2C (guanylate cyclase 2C)
- UPK3A (uroplakin 3A)
- C3 (complement C3)
- SLC4A1 (solute carrier family 4 member 1 (Diego blood group))
- NPR1 (natriuretic peptide receptor 1)
- UTRN (utrophin)
- COL17A1 (collagen type XVII alpha 1 chain)
- FOLR1 (folate receptor alpha)
- CHRM2 (cholinergic receptor muscarinic 2)
- CLEC3B (C-type lectin domain family 3 member B)
- CD79A (CD79a molecule)
- SERPINA2 (serpin family A member 2 (gene/pseudogene))
- SLC3A1 (solute carrier family 3 member 1)
- NT5E (5'-nucleotidase ecto)
- AVPR2 (arginine vasopressin receptor 2)
- RNGTT (RNA guanylyltransferase and 5'-phosphatase)
- ITGB1 (integrin subunit beta 1)
- CAV3 (caveolin 3)
- TRPV6 (transient receptor potential cation channel subfamily V member 6)
- SPTBN1 (spectrin beta, non-erythrocytic 1)
- KLK1 (kallikrein 1)
- TRPV5 (transient receptor potential cation channel subfamily V member 5)
- DPP7 (dipeptidyl peptidase 7)
- AQP8 (aquaporin 8)
- AQP4 (aquaporin 4)
- AANAT (aralkylamine N-acetyltransferase)
- SMUG1 (single-strand-selective monofunctional uracil-DNA glycosylase 1)
- SERPINB8 (serpin family B member 8)
- ICAM2 (intercellular adhesion molecule 2)
- DMRTA1 (DMRT like family A1)
- KRT13 (keratin 13)
- SLC16A4 (solute carrier family 16 member 4)
- AQP2 (aquaporin 2)
- CDC16 (cell division cycle 16)
- MGAM (maltase-glucoamylase)
